# phosphatidylinositol 3-kinase activity

Organism: Homo sapiens
Source: miEAA, miRPathDB GO Molecular function mature

microRNAs (19):
hsa-miR-126-3p, hsa-miR-135a-5p, hsa-miR-152-3p, hsa-miR-15b-5p, hsa-miR-199a-3p, hsa-miR-203a-3p, hsa-miR-21-5p, hsa-miR-214-3p, hsa-miR-221-3p, hsa-miR-29b-3p, hsa-miR-30b-5p, hsa-miR-34a-5p, hsa-miR-424-5p, hsa-miR-4789-3p, hsa-miR-497-5p, hsa-miR-543, hsa-miR-628-5p, hsa-miR-663a, hsa-miR-6732-5p
